lung hemorrhage
Mus musculus, Mouse Genome Informatics, Mammalian Phenotype annotations of single-gene genotypes

bleeding within the paired lobed visceral organs of respiration in the pulmonary cavity of the thorax where aeration of the blood normally occurs

Identifier: MP:0001182
Synonyms: lung haemorrhage; pulmonary bleeding; pulmonary haemorrhage; pulmonary hemorrhage
Parent terms: is a internal hemorrhage; is a abnormal pulmonary circulation
Child terms with annotated genes: pulmonary alveolar hemorrhage (15)

Genes whose perturbation gives this phenotype (40):
- Abca1 (ATP-binding cassette, sub-family A member 1): Abca1<tm1Wpfl>/Abca1<tm1Wpfl> PMID:10980140; Abca1<tm1Wpfl>/Abca1<+> PMID:10980140
- Ace2 (angiotensin converting enzyme 2): Ace2<em1(ACE2)Yowa>/Ace2<em1(ACE2)Yowa> PMID:32485164
- Adm (adrenomedullin): Adm<tm1Hku>/Adm<tm1Hku> PMID:11602502
- Aggf1 (angiogenic factor with G patch and FHA domains 1): Aggf1<Gt(PT036)Byg>/Aggf1<+> PMID:27522498; Aggf1<tm1Qkw>/Aggf1<+> PMID:27522498
- Alpl (alkaline phosphatase, liver/bone/kidney): Alpl<tm1Jlm>/Alpl<tm1Jlm> PMID:9056646
- Ap3b1 (adaptor-related protein complex 3, beta 1 subunit): Ap3b1<pe>/Ap3b1<pe> PMID:10193444
- Col1a1 (collagen, type I, alpha 1): Col1a1<tm1.1Jcm>/Col1a1<+> PMID:10608859
- Dpp4 (dipeptidylpeptidase 4): Dpp4<em1Rba>/Dpp4<em1Rba> PMID:27892925; Dpp4<em1Rba>/Dpp4<+> PMID:27892925
- Erg (ETS transcription factor): Erg<tm1.1Path>/Erg<tm1.1Path> PMID:25062690
- Fbn1 (fibrillin 1): Fbn1<tm1Rmz>/Fbn1<tm1Rmz> PMID:9326947
- Foxf1 (forkhead box F1): Foxf1<tm1Rhc>/Foxf1<+> PMID:11437453; Foxf1<em1Vvk>/Foxf1<+> PMID:31199666
- Git1 (GIT ArfGAP 1): Git1<tm1Bcb>/Git1<tm1Bcb> PMID:19273721
- Gpr4 (G protein-coupled receptor 4): Gpr4<tm1Witt>/Gpr4<tm1Witt> PMID:17145776
- Grin1 (glutamate receptor, ionotropic, NMDA1 (zeta 1)): Grin1<tm1Cur>/Grin1<tm1Cur> PMID:8060614
- Heg1 (heart development protein with EGF-like domains 1): Heg1<tm1Mlkn>/Heg1<tm1Mlkn> PMID:19151727
- hle: hle/hle PMID:19614604
- Hopx (HOP homeobox): Hopx<tm1.1Joe>/Hopx<tm1.1Joe> PMID:16510470
- Hspg2 (perlecan (heparan sulfate proteoglycan 2)): Hspg2<tm1Ref>/Hspg2<tm1Ref> PMID:10579729
- Inpp5d (inositol polyphosphate-5-phosphatase D): Inpp5d<m1Anu>/Inpp5d<m1Anu>
- Lmf1 (lipase maturation factor 1): Lmf1<cld>/Lmf1<cld> PMID:6857276
- Lpar4 (lysophosphatidic acid receptor 4): Lpar4<tm1Sati>/Y PMID:20713964; Lpar4<tm1Sati>/Lpar4<tm1Sati> PMID:20713964
- Lpcat1 (lysophosphatidylcholine acyltransferase 1): Lpcat1<Gt(BC0405)Wtsi>/Lpcat1<Gt(BC0405)Wtsi> PMID:20407208
- Lyz2 (lysozyme 2): Lyz2<tm1(HBEGF)Mtka>/Lyz2<+> PMID:17404282
- Mmp10 (matrix metallopeptidase 10): Mmp10<tm1Jkmg>/Mmp10<tm1Jkmg> PMID:17923522
- Mmut (methylmalonyl-Coenzyme A mutase): Mmut<tm1Cpv>/Mmut<tm1Cpv> PMID:17937813
- Mrtfb (myocardin related transcription factor B): Mrtfb<tm1.1Msp>/Mrtfb<tm1.1Msp> PMID:22899851
- Nfe2l2 (nuclear factor, erythroid derived 2, like 2): Nfe2l2<tm1Ywk>/Nfe2l2<tm1Ywk> PMID:10535991
- Nos3 (nitric oxide synthase 3, endothelial cell): Nos3<tm1Unc>/Nos3<tm1Unc> PMID:15016731
- Ntrk3 (neurotrophic tyrosine kinase, receptor, type 3): Ntrk3<tm1Par>/Ntrk3<tm1Par> PMID:9405689
- Pdgfa (platelet derived growth factor, alpha): Pdgfa<tm1Cbet>/Pdgfa<tm1Cbet> PMID:8681381
- Prdx6 (peroxiredoxin 6): Prdx6<tm1Pgn>/Prdx6<tm1Pgn> PMID:12732627
- Psen2 (presenilin 2): Psen2<tm1Bdes>/Psen2<tm1Bdes> PMID:10518543
- Ptger4 (prostaglandin E receptor 4 (subtype EP4)): Ptger4<tm1Bhk>/Ptger4<tm1Bhk> PMID:9363893
- Rspo2 (R-spondin 2): Rspo2<tm1Suda>/Rspo2<tm1Suda> PMID:19233133
- Serpine1 (serine (or cysteine) peptidase inhibitor, clade E, member 1): Serpine1<tm1Mlg>/Serpine1<tm1Mlg> PMID:23919993
- Slit3 (slit guidance ligand 3): Slit3<tm1Dor>/Slit3<tm1Dor> PMID:12702769; Slit3<tm1.1Dor>/Slit3<tm1.1Dor> PMID:12702769
- Tgfb3 (transforming growth factor, beta 3): Tgfb3<tm1Jhg>/Tgfb3<tm1Jhg> PMID:7493022
- Ticam1 (TIR domain containing adaptor molecule 1): Ticam1<Lps2>/Ticam1<Lps2> PMID:26015500
- Timp1 (tissue inhibitor of metalloproteinase 1): Timp1<tm1Pds>/Timp1<tm1Pds> PMID:15947421
- Wnt7b (WNT family member 7B): Wnt7b<tm1Eem>/Wnt7b<tm1Eem> PMID:12361974

Further genes annotated to more specific terms (12):
Abca3, Atox1, Chd2, Crhr1, Epha3, Hspa5, Man1a2, Ntf3, Plat, Rbpms, Relb, Thbs1
